Antechinus minimus: curated Gene Ontology annotations
Source: UniProt-GOA
Evidence codes: ISS sequence or structural similarity

mitochondrial inner membrane (cellular component, GO:0005743)
- MT-CYB (Cytochrome b): located in, ISS
